# SG_7 iModulon

Organism: Staphylococcus aureus USA300
Source: iModulonDB, dataset staph_precise165
Method: independent component analysis of an RNA expression compendium
Expression variance explained: 0.09%

Member genes:
- USA300HOU_RS02165: hypothetical protein
- USA300HOU_RS05370: hypothetical protein
- USA300HOU_RS07795: hypothetical protein
- USA300HOU_RS09185: hypothetical protein
- USA300HOU_RS10310: hypothetical protein
- USA300HOU_RS10510: hypothetical protein

Function: Single gene
Category: single_gene
